abnormal fatty acid oxidation
Mus musculus, Mouse Genome Informatics, Mammalian Phenotype annotations of single-gene genotypes

anomaly in the process of removal of one or more electrons from a fatty acid, with or without the concomitant removal of a proton or protons, by reaction with an electron-accepting substance, by addition of oxygen or by removal of hydrogen.

Identifier: MP:0010953
Parent terms: is a abnormal lipid oxidation
Child terms with annotated genes: abnormal fatty acid beta-oxidation (12); increased fatty acid oxidation (16); decreased fatty acid oxidation (12)

Genes whose perturbation gives this phenotype (5):
- Acads (acyl-Coenzyme A dehydrogenase, short chain): Acads<del-J>/Acads<del-J> PMID:2919115
- Cyp4f18 (cytochrome P450, family 4, subfamily f, polypeptide 18): Cyp4f18<tm1.1Pchr>/Cyp4f18<tm1.1Pchr> PMID:24632148
- Hadh (hydroxyacyl-Coenzyme A dehydrogenase): Hadh<Gt(RRM279)Byg>/Hadh<Gt(RRM279)Byg> PMID:21990309
- Alkbh7 (alkB homolog 7): Alkbh7<tm1.1Klng>/Alkbh7<tm1.1Klng> PMID:23572141
- Fndc5 (fibronectin type III domain containing 5): Fndc5<em21Gpt>/Fndc5<em21Gpt> PMID:27504012

Further genes annotated to more specific terms (37):
Nadk2 Tmlhe Cers6 Sik2 C2cd5 Plin5 Etfbkmt Hsd17b13 Adck2 Ceacam2 Mir22 Mtln Gt(ROSA)26Sor Adipoq Elovl6 Oma1 Slc52a3 Mfsd2a Akt1 Prdx3 Abhd6 Plin3 Plaat3 Eprs1 C5ar2
Ppara Aldh1l2 Fmo5 Acacb Lclat1 Tbc1d1 Acot11 Rgs16 Pon3 Arv1 Pank1 Mlxip
